mmu-miR-5121
Mus musculus, DIANA-TarBase v9

Targets supported by HITS-CLIP (208):
Stab1, Tnks2, Ankrd28, Cep83, Tial1, Tlr7, Klf6, Cggbp1, Smc2, Ccnt1, Ago3, Cebpa, Actr2, Abcd3, Aak1, Prrc2a, Azin1, Ric1, Cpeb2, Taok1, Hspd1, Iqgap2, Notch2, Zmynd8, Zfp703,
Tkt, Rragc, Gas7, Mat2a, Tomm70a, Cars1, Gga1, Gsr, Gm2a, Brwd3, Atp2b1, Serbp1, Plxnd1, Glud1, Nrp2, Dpp9, Baz1b, Sf3b3, Zfp516, Cfl1, Chd1, Gsk3b, Rack1, Eaf1, Smg1,
Cul1, Ncoa3, Ssb, Ankfy1, Dennd6a, Elk3, Nlrp3, Rapgef5, Myh9, Herc1, Rps6ka3, Usp8, Gpbp1l1, Gmpr2, Ubn2, Dock2, Stk4, Macf1, Nsd1, Phf20, Zbtb7a, Srprb, Mcm2, Plxna1, Srrt,
Ppp1r10, Tmed7, Otud1, Slc5a3, Chac1, Lgals3bp, Flna, Cct5, Sltm, Cs, Zfp638, Snrnp200, Brdt, Csnk2b, Pogz, Nfat5, B4galt1, Slc33a1, Ubl3, Kmt2a, Kmt2c, Rab6a, Rpl34, Dync1h1, Samtor,
Nufip2, Inpp5d, Gramd1b, Wwox, Znfx1, Adap2, Sh3bp1, Ehbp1l1, Lca5, Lrp1, Hsd3b7, Dido1, Glg1, Atp6v0d1, Slc72a1, Rlim, Vma21, Dennd4c, Dvl3, Gm49510, Tnpo3, Gsap, Mylip, Pmaip1, Plk2,
Rbm12b2, Ehd1, Paxip1, Atf7, Erbin, Etnk1, Bltp3b, Slc4a7, Oxr1, Dock8, Mms19, Dab2, Lgmn, Iqgap1, Nucks1, Ap1m2, Kctd9, Phip, Celf2, Npc2, Lin52, Vps13c, Ncoa6, Cap1, Vdac1,
Pi4kb, mt-Atp6, Usp7, Ccdc186, Sash1, Slc9a8, Bptf, Ddx17, Letm1, Mon2, Eea1, Tet3, Ank, Gns, Jarid2, Adnp, Birc6, Snx2, Tuba1b, Tmem161a, Dnmt3a, Eeig2, Mms22l, Arpc4, Ash1l,
Nav1, Rapgef2, Cd93, Ubap2l, Lhfpl2, Abraxas2, Herc2, Ppl, Srgap3, Gan, Syk, Plec, Mcl1, Kdm3b, Sigmar1, Prdm1, Ndor1, Sp1, Sgk1, Nipa1, Gpatch8, Smad5, Pcbp1, Tgfbr2, Pofut1,
Eif2ak3, Kansl1, Plekho2, Wac, Zfp652, Med13l, Arhgef7, Macroh2a1
